Organism: Homo sapiens
Source: Harmonizome dataset GO Biological Process Annotations 2025
Set type: biological process
Association: gene-biological process associations from curated gene annotations
Measurement: association by literature curation

Genes (30):
- ABL1 (ABL proto-oncogene 1, non-receptor tyrosine kinase)
- CD247 (CD247 molecule)
- CD33 (CD33 molecule)
- FCER1G (Fc epsilon receptor Ig)
- FCER2 (Fc epsilon receptor II)
- FCGR1A (Fc gamma receptor Ia)
- FCGR2B (Fc gamma receptor IIb)
- FCGR3B (Fc gamma receptor IIIb)
- FGR (FGR proto-oncogene, Src family tyrosine kinase)
- FYN (FYN proto-oncogene, Src family tyrosine kinase)
- HCK (HCK proto-oncogene, Src family tyrosine kinase)
- IFNG (interferon gamma)
- LCK (LCK proto-oncogene, Src family tyrosine kinase)
- LIMK1 (LIM domain kinase 1)
- LYN (LYN proto-oncogene, Src family tyrosine kinase)
- MYO1G (myosin IG)
- NANOS2 (nanos C2HC-type zinc finger 2)
- PKN1 (protein kinase N1)
- PLA2G6 (phospholipase A2 group VI)
- PLD2 (phospholipase D2)
- PLPP4 (phospholipid phosphatase 4)
- PRKCD (protein kinase C delta)
- PRKCE (protein kinase C epsilon)
- PTK2 (protein tyrosine kinase 2)
- SRC (SRC proto-oncogene, non-receptor tyrosine kinase)
- SYK (spleen associated tyrosine kinase)
- VAV1 (vav guanine nucleotide exchange factor 1)
- VAV2 (vav guanine nucleotide exchange factor 2)
- VAV3 (vav guanine nucleotide exchange factor 3)
- YES1 (YES proto-oncogene 1, Src family tyrosine kinase)

Set: Fc-gamma receptor signaling pathway
A series of molecular signals initiated by the binding of the Fc portion of immunoglobulin G (IgG) to an Fc-gamma receptor on the surface of a signal-receiving cell, and ending with regulation of a downstream cellular process, e.g. transcription. The Fc portion of an immunoglobulin is its C-terminal constant region. (Gene Ontology, GO_0038094)
Link: http://amigo.geneontology.org/amigo/term/GO:0038094
